# FK-788

Organism: Homo sapiens
Source: Probes & Drugs

Targets (4):
- PTGER3 (prostaglandin E receptor 3): biochemical pActivity 5.09
- PTGER1 (prostaglandin E receptor 1): biochemical pActivity 5.02
- PTGIR (prostaglandin I2 receptor): agonist; biochemical pActivity 8.05
- PTGDR (prostaglandin D2 receptor): biochemical pActivity 5.64
